nemaline myopathy 5B
Homo sapiens, Alliance of Genome Resources disease annotations

A nemaline myopathy that has material basis in autosomal recessive inheritance of a homozygous or compound heterozygous mutation in the TNNT1 gene on chromosome 19q13, with childhood onset.

Identifier: DOID:0081374
Synonyms: NEM5B; NEMALINE MYOPATHY 5B, AUTOSOMAL RECESSIVE, CHILDHOOD-ONSET
Parent terms: is a autosomal recessive disease; is a nemaline myopathy 5
Evidence codes: IAGP association of genotype and phenotype

Associated genes (1):
- TNNT1 (troponin T1, slow skeletal type): implicated, IAGP
